LU135
Homo sapiens, Harmonizome dataset DepMap CRISPR Gene Dependency

Small Cell Lung Cancer cell line (Cancer Dependency Map)

Link: https://depmap.org/portal/cell_line/ACH-001549
Set type: cell line
Association: gene-cell line associations by sensitivity of cell line to gene knockdown
Measurement: relative cell proliferation

Genes (138):
CLVS1, INSM1, HAO1, NEUROD1, TTC5, BAAT, SAMD9, MACO1, CCNE2, AIDA, INPP4A, CNTROB, SHISAL2A, SPATA12, E2F2, FBXL5, OR13D1, IMPDH1, CCNF, CYB5D1, USP14, XAGE5, RIN2, ACTL8, GSE1,
RBIS, PPP3R2, CLVS2, WDR47, EHBP1, ZNF133, ARL14EPL, CCL28, ZNF169, ERC1, FYN, OR10A2, DNAH6, RTN4, KMT2C, GPR20, ATG4C, ZNF277, RIF1, CLHC1, VAMP5, CCN6, UBQLN3, OR13F1, CCL16,
HDAC2, PCM1, HCFC2, OCLN, CCDC144A, FCAMR, RNF213, IQSEC2, PLA2G12A, TICAM2, DNAJC19, JAZF1, MED12L, SFTPB, PDXDC1, STMN1, KRTAP9-8, BEND3, ZNF366, ACSS1, SEMA4D, NEK2, REXO2, ACADL, RASEF,
CST7, ZNF606, POTEF, GNLY, KNSTRN, TFPI, AZIN1, SPTBN1, C5, CARTPT, PLAC8L1, IL34, ASCL3, GABRA5, LAMP5, GGTLC1, KCNH7, ZNF679, FAM186B, TNFRSF25, RNF2, TANC1, SLC30A9, CCP110, TMEM209,
DMRTA2, H2BC3, DCLK1, ZNF284, KLF17, APBA3, SOX4, SPDYE4, TCF3, SCAF4, OTUD7A, ALAS1, ZNF479, CDPF1, CHN1, APMAP, CENPQ, PRSS57, MAGI3, COL1A1, OR13C3, OR10A3, SMARCAD1, CEP55, SLC13A3,
B9D1, INTS13, ESPN, SLX9, KIAA1671, MAPKAPK5, PHF13, ZNF619, ABTB1, FBP1, TCEA2, PRAMEF20, CDIN1
